Organism: Homo sapiens
Source: miEAA, miRTarBase mature

microRNAs (6):
hsa-miR-219b-5p, hsa-miR-335-5p, hsa-miR-4261, hsa-miR-4496, hsa-miR-555, hsa-miR-651-3p

microRNA set: TVP23A
